microRNA set: positive regulation of TOR signaling (GO:0032008)
Species: Mus musculus
Database: miEAA, GO Annotations mature

microRNAs (1):
- mmu-miR-199a-5p
